Organism: Mus musculus
Source: Enrichr library MGI Mammalian Phenotype Level 3
Set type: genes associated with a phenotype

Genes (367):
4930453N24Rik, Abr, Acan, Acd, Ache, Actg1, Acvr1, Adgrv1, Aldh1a2, Ank, Ap3b1, Ap3d1, Apaf1, Apc, Apoe, Atf2, Atg4b, Atg5, Atoh1, Atp2b2, Atp8b1, Barhl1, Bbs1, Bbs4, Bcl2,
Bdnf, Bloc1s3, Bloc1s5, Bloc1s6, Bmp4, Bmp5, Bmp7, Bmper, Bmpr1a, Bsnd, Cacna1d, Cacng2, CAL7, Calca, Casp3, Cbl, Ccn2, Cdh23, Cdkn1a, Cdkn1b, Cdkn2d, Celsr1, Chd7, Chrd, Chrna10,
Chrna9, Chrnb2, Chuk, Cisd2, Cldn11, Cldn14, Cldn9, Clic5, Clrn1, Cmah, Col11a2, Col1a1, Col4a3, Col9a1, COSA, CRF3, Crkl, CRSL, Csk, Csnk2a1, Cthrc1, Ctsl, Cyba, Cys1, Ddr1,
DJ, Dll1, Dlx1, Dlx2, Dlx5, Dlx6, Duox2, Dusp6, Dvl1, Dvl2, Dvl3, E2f4, Ece1, Edaradd, Edn1, Ednra, Ednrb, Efnb1, Efnb2, Egfr, Eif3c, Elane, Emx2, Ephb2, Ephx1,
Espn, Esr2, Esrrb, Ext1, Eya1, Eya4, F11, Far, Fas, Fat4, Fbln1, Fbxo11, Fbxo2, Fgf10, Fgf3, Fgf8, Fgf9, Flg, Fgfr1, Fgfr2, Fgfr3, Fign, Folr1, Foxc2, Foxg1, Foxi1,
Foxp2, Foxp3, Frem2, Fscn2, Fzd1, Fzd2, Fzd3, Fzd4, Gabra5, Gabrb2, Gabrb3, Gas1, Gata3, Gbx2, Gdf6, gdn, Gfi1, Gja1, Gjb2, Gjb6, Gli2, Gli3, Gna11, Gnaq, Gnas,
Gpx1, Grb2, Grid1, Grxcr1, Gsdma3, Gsdme, Hand2, Hapln1, Hes1, Hes5, Hesx1, Hfm, Hic1, Hmga2, Hmx1, Hmx2, Hmx3, Hoxa1, Hoxa2, Hoxa5, Hpn, Hps1, Hps4, Hps5, Hps6,
Hspg2, Htt, Idua, Ift88, Igf1, Irf6, Itga8, Itgb1, Jag1, Jag2, Kat6b, Kcne1, Kcnj10, Cirsr, Kcnma1, Kcnq1, Kcnq4, Kit, Kitl, Kmt2a, Krt10, Krt2, Lama2, Lamc2, Lhfpl5,
Tbx1, Lmna, Lmo4, Lmx1a, Loxhd1, Lrig3, Lrp2, Lrp6, Lyst, Mafb, Man2b1, Map2k1, Mc1r, Mcoln3, Mecom, Mesp1, Mir96, Mitf, MIX, Mkks, Mmp14, Mpv17, Msx1, Psap, Myo15a,
Myo3a, Myo5a, Myo6, Myo7a, n-TUtca2, Naglu, Ncoa3, Ndp, Neurod1, Nf1, Nfix, Nfkb1, Ngfr, Nkx3-2, NMF118, Nog, Myc, Notch1, Nox3, Noxo1, Nr2f1, Nr4a3, Ntn1, Ntrk2, Ntrk3,
nv, Oc90, Oca2, Osr2, Otof, Otog, Otop1, Otos, Otx1, Otx2, Ovol2, Pax2, Pax3, Pax6, Pax8, Pax9, Pbx1, Pcdh15, Pgap1, Phc1, Phex, Pitx1, Plat, Plau, Polg,
Polh, Pou3f3, Pou3f4, Pou4f3, Prkra, Prrx1, Pstpip2, Ptk7, Ptpn11, Ptprq, Rara, Rb1, Rdh10, Rdx, RGSC1854, RGSC252, Ror2, Rxra, S1pr2, Sall4, SBSE, Scarb2, Scrib, Sec24b, Sfn,
Sh3pxd2b, Shh, Siae, Sig, Six1, SKC15, Slc12a2, Slc12a6, Slc12a7, Slc17a8, Slc19a2, Slc1a3, Slc24a5, Slc26a4, Slc26a5, Slc30a4, Slc4a11, Slc4a7, Slitrk6, Smn1, Smo, Smurf1, Sobp, Sod1, Sox2,
Sox9, Spry2, Srrm4, Strc, Supv3l1, sy, Tbx10, Tbx15, Tcf15, Tcof1, Tecta, Tectb, Tfap2a, Tgfb2, thd, Thra, Thrb, Tmc1, TMGC27, Tmie, Tnfrsf11b, Tomt, Tshr, Tshz1, Tspan12,
Tub, Twsg1, Tyrp1, Ucn, Ush1c, Ush1g, Ush2a, UWL, Vangl1, Vangl2, Vng, Whrn, Wnt1, Wnt5a, Wt, Zic3

Set: MP0002102 abnormal ear morphology
